Organism: Caenorhabditis elegans
Source: Alliance of Genome Resources disease annotations
Evidence codes: IEA electronic annotation

Associated genes (1):
- spc-1 (Spectrin alpha chain): implicated via orthology, IEA based on SPTAN1 (Hsa)

Disease: autosomal dominant distal hereditary motor neuronopathy 11
An autosomal dominant distal hereditary motor neuronopathy that is characterized by juvenile or young-adult onset of distal limb muscle weakness and atrophy mainly affecting the lower limbs, resulting in gait instability and walking difficulties and that has material basis in heterozygous mutation in the SPTAN1 gene on chromosome 9q34.
Identifier: DOID:0081400
Synonyms: DHMN11; distal hereditary motor neuronopathy 11; distal hereditary motor neuropathy type 11; HMND11
Parent terms: is a autosomal dominant distal hereditary motor neuronopathy
